Set: GOBP_INTERLEUKIN_17_MEDIATED_SIGNALING_PATHWAY
Species: Homo sapiens
Database: MSigDB 2026.2.Hs, GO biological process
Description: interleukin-17-mediated signaling pathway
Exact source: GO:0097400

Members (19):
IL17RD, IL17RA, IL17RB, IL17RE, IL17RC, TRAF6, TRAF3IP2, MIR135A1, IL25, IL17B, TRAF5, USP25, IL17F, NOTCH1, TRAF2, IKBKE, IL17A, SRSF1, IL17REL
